# PEBP4

Organism: Homo sapiens
Source: Harmonizome dataset Pathway Commons Protein-Protein Interactions
Set type: interacting protein
Association: protein-protein associations from low-throughput or high-throughput protein-protein interaction data
Measurement: association by data aggregation

phosphatidylethanolamine-binding protein 4. The phosphatidylethanolamine (PE)-binding proteins, including PEBP4, are an evolutionarily conserved family of proteins with pivotal biologic functions, such as lipid binding and inhibition of serine proteases (Wang et al., 2004 [PubMed 15302887]).[supplied by OMIM, Dec 2008] (NCBI Entrez Gene Database, 157310)

Genes (16):
- PRKCZ (protein kinase C zeta)
- PRKCB (protein kinase C beta)
- PRKD1 (protein kinase D1)
- PRKCA (protein kinase C alpha)
- MAPK3 (mitogen-activated protein kinase 3)
- PRKD3 (protein kinase D3)
- PRKCD (protein kinase C delta)
- AKT1 (AKT serine/threonine kinase 1)
- MAP2K1 (mitogen-activated protein kinase kinase 1)
- PRKD2 (protein kinase D2)
- PRKCI (protein kinase C iota)
- PRKCE (protein kinase C epsilon)
- PRKCH (protein kinase C eta)
- PRKCG (protein kinase C gamma)
- PRKCQ (protein kinase C theta)
- RAF1 (Raf-1 proto-oncogene, serine/threonine kinase)

Link: http://www.ncbi.nlm.nih.gov/gene/157310
